# ASJ

Organism: Caenorhabditis elegans
Source: WormBase anatomy annotations
Further genes annotated only to more specific terms: 424

Neuron class of two ciliated neurons that are part of the amphid sensilla. The endings are in the amphid channel, which is open to the outside.

Genes expressed here (3):
- sptf-1 (Specificity protein transcription factor 1): enriched, WBPaper00061340; WBPaper00061651
- B0222.1 (CX domain-containing protein): enriched, WBPaper00061340; WBPaper00061651
- C12D5.4 (Activin_recp domain-containing protein): enriched, WBPaper00061340; WBPaper00061651

Genes expressed here: enriched, WBPaper00061340 (297):
acs-2, acs-4, air-2, arrd-1, aspm-1, atg-10, atz-1, B0281.5, bmk-1, bra-1, bub-1, C03C10.5, C03D6.9, C06E1.1, C08F1.10, C08F1.6, C08F8.15, C09G4.4, C24H12.1, C33E10.1, C36B1.14, C39B5.2, C40A11.4, C41D11.9, C43D7.8,
C50F4.6, C52A10.3, capg-2, cav-1, cdk-1, cdk-2, cdl-1, cdt-1, cec-8, ced-11, ced-8, ceh-37, ceh-43, ces-1, chaf-1, chk-1, cht-1, citk-2, cks-1, clc-24, clec-12, clec-196, clec-266, cnt-2, col-111,
cpf-1, crn-1, ctf-18, ctf-4, ctf-8, cutl-20, cya-1, cyb-1, cyb-3, cyd-1, cye-1, dgn-1, div-1, dmd-5, droe-4, dsl-1, dsl-2, duxl-1, erh-2, F10C1.9, F14B6.3, F15A4.2, F21D9.11, F22E5.20, F26F4.8,
F29G9.1, F33E2.5, F33H2.3, F34D6.1, F36H5.13, F39F10.4, F44E5.5, F45C12.17, F45D11.5, F48E3.6, F49B2.9, F53H1.4, F55C9.14, F57G9.3, F58D2.3, fbxa-103, fbxb-1, fbxb-10, fbxb-100, fbxb-102, fbxb-104, fbxb-107, fbxb-108, fbxb-11, fbxb-15,
fbxb-18, fbxb-19, fbxb-25, fbxb-26, fbxb-35, fbxb-36, fbxb-37, fbxb-40, fbxb-41, fbxb-45, fbxb-51, fbxb-52, fbxb-54, fbxb-60, fbxb-62, fbxb-65, fbxb-66, fbxb-67, fbxb-7, fbxb-70, fbxb-71, fbxb-72, fbxb-75, fbxb-78, fbxb-8,
fbxb-88, fbxc-14, fbxc-18, fbxc-20, fbxc-25, fbxc-29, fbxc-36, fbxl-2, fbxl-5, fzy-1, gem-4, gfi-3, gmap-1, gmn-1, hasp-1, hcp-2, hcp-4, hcp-6, her-1, hil-2, hil-3, his-24, his-3, his-32, hlh-14,
hlh-16, hmg-1.1, hsp-16.41, ify-1, ins-2, inx-2, isw-1, jmjd-3.2, K01A6.5, K02B12.2, K03H1.7, K04G2.10, K07A1.15, K12H6.6, kbp-2, kle-2, knl-2, kvs-2, lbp-1, lelo-3, lelo-4, lig-1, lin-32, lin-35, lin-53,
lron-11, M01D1.12, M03B6.4, M163.8, mcm-2, mcm-3, mcm-4, mcm-5, mcm-6, mcm-7, mdf-2, mel-28, mis-12, mix-1, mom-5, ndc-80, ngn-1, nhr-67, nop-1, olrn-1, orc-1, orc-3, pcmd-1, pcn-1, pif-1,
pola-1, pold-2, pri-2, pup-2, R04A9.7, rba-1, rbm-3.1, rbm-3.2, rfc-3, rfc-4, rga-4, rgs-11, rif-1.1, rnr-1, rnr-2, rnst-2, rol-8, rpa-1, rpa-2, rsa-2, sas-5, sas-7, sdz-14, sdz-28, sdz-4,
sdz-5, set-1, sgo-1, skpt-1, skr-21, smc-4, smo-1, spdl-1, srt-28, srt-41, srt-42, srx-50, sto-1, sws-1, T02G6.5, T03F1.6, T04D1.2, T05D4.2, T19C3.5, T19H12.2, T24B8.3, T24C4.2, T25E12.6, T27A1.2, T27F6.1,
T27F6.10, T28C6.10, tim-1, tir-1, toe-2, tofu-6, top-2, tost-1, trr-1, trt-1, tyms-1, unc-39, unc-61, unc-84, vrk-1, W04A8.1, W04A8.3, W08F4.13, Y106G6H.16, Y116F11A.1, Y17G9B.11, Y17G9B.2, Y23H5A.2, Y27F2A.8, Y37E3.30,
Y41D4A.3, Y45G5AM.5, Y45G5AM.7, Y46G5A.8, Y47D3A.1, Y47G6A.31, Y51H7C.15, Y69A2AR.28, Y71F9AL.6, Y71F9AL.7, Y75B8A.18, Y82E9BR.1, Y82E9BR.17, Y94H6A.3, zeel-1, zen-4, zig-4, zip-7, zip-8, ZK930.6, ztf-11, zyg-9

Genes expressed here: enriched, WBPaper00061651 (157):
apl-1, arl-3, arrd-4, B0294.1, bbs-5, bbs-8, C01G12.7, C01H6.3, C06B3.6, C14E2.7, C15C7.4, C25E10.17, C33A12.4, C49G7.10, C53C7.5, cbn-1, ceh-57, cest-26, clc-10, cyp-33C8, daf-28, daf-7, dct-16, dep-1, dhhc-11,
dpsm-1, E02A10.3, F10E9.1, F13H10.6, F14D7.12, F20G2.6, F21C10.3, F21F3.6, F22B5.4, F28D1.6, F38B7.3, F44G4.7, F47B8.2, F47D2.11, F49E12.8, F49E8.6, F53B2.8, F58B4.6, F59G1.4, fbxa-24, flp-15, flp-21, flp-34, gpc-1, gst-7,
H04M03.12, hsp-16.21, ift-20, ift-74, ift-81, ifta-2, ins-1, ins-14, ins-18, ins-24, ins-26, ins-3, ins-30, ins-32, ins-5, ins-6, ins-9, ipla-1, irg-2, irld-38, irld-60, istr-1, K01A12.2, K07C11.10, lntl-1,
lsy-22, M04D8.7, maph-9, melo-1, nhr-100, nhr-158, nhr-159, nhr-166, nlp-21, nlp-3, nlp-80, npr-3, nssp-24, nssp-34, nssp-36, nssp-42, nssp-45, nssp-47, nssp-50, nssp-51, nssp-55, nssp-62, nssp-63, nssp-85, odr-4,
osm-5, pgph-2, pgph-3, pps-1, R02F11.2, R09E10.13, R102.1, R102.2, rfip-1, rgs-3, slc-17.7, sod-5, spi-3, sqst-1, srb-12, srb-19, sre-20, srg-15, srh-307, srlf-33, srm-6, sru-2, srw-10, srw-7, srw-9,
ssu-1, T02D1.4, T05G5.5, T06G6.3, T19D12.6, T23B3.2, T23B3.6, T23F2.3, trcs-2, trx-1, tsp-4, ttr-16, ugt-56, W03G1.5, W05H9.3, xbx-3, xbx-9, Y102A11A.9, Y17D7B.10, Y37D8A.6, Y38H6C.8, Y41C4A.17, Y41E3.5, Y41E3.6, Y9C2UA.1,
ZC132.11, ZC132.3, ZC449.4, zchc-1A, ZK121.2, ZK813.5, ZK994.6

Identifier: WBbt:0005667
Parent terms: is a amphid neuron; is a chemosensory neuron
Child terms with annotated genes: ASJR (536); ASJL (416)
